Organism: Homo sapiens
Source: Harmonizome dataset HuBMAP ASCT+B Annotations
Set type: cell type
Association: gene-cell type associations from curated genetic association studies
Measurement: association by various assays and literature curation

Genes (10):
- CDC20B (cell division cycle 20B)
- CDH1 (cadherin 1)
- DEUP1 (deuterosome assembly protein 1)
- ELF3 (E74 like ETS transcription factor 3)
- EPCAM (epithelial cell adhesion molecule)
- FOXJ1 (forkhead box J1)
- FOXN4 (forkhead box N4)
- FXYD3 (FXYD domain containing ion transport regulator 3)
- TSPAN1 (tetraspanin 1)
- TYMS (thymidylate synthetase)

Set: Extrapulmonary bronchus_CT1_airway deuterosomal cell
Link: http://purl.obolibrary.org/obo/CL_4033044
